Organism: Bradyrhizobium diazoefficiens USDA 110
Source: iModulonDB, dataset modulome
Method: independent component analysis of an RNA expression compendium
Expression variance explained: 0.28%

Member genes:
- blr2588
- blr2581
- blr2585
- blr2583
- blr2586
- blr2587
- blr2582
- blr2584
- bll6838

iModulon: Calvin_cycle iModulon
Regulator: Calvin_cycle
Function: Calvin_cycle
Category: Carbon
